Organism: Rattus norvegicus
Source: DrugCentral

Targets (4):
- Alox5 (arachidonate 5-lipoxygenase): pIC50 4.62; enzyme
- Fabp1 (fatty acid binding protein 1): pKi 6.59; unclassified
- Ptgs1 (prostaglandin-endoperoxide synthase 1): pIC50 7; enzyme
- Ptgs2 (prostaglandin-endoperoxide synthase 2): pIC50 7; enzyme

Compound: meclofenamic acid
